Organism: Homo sapiens
Source: miEAA, GO Annotations indirect mature

microRNAs (4):
hsa-miR-192-5p hsa-miR-193b-3p hsa-miR-215-5p hsa-miR-484

microRNA set: meiotic strand invasion involved in reciprocal meiotic recombination (GO:0010774)
